Organism: Homo sapiens
Source: Harmonizome dataset GO Biological Process Annotations 2025
Set type: biological process
Association: gene-biological process associations from curated gene annotations
Measurement: association by literature curation

Genes (9):
PTRH2 SRC IL7 PTK2B ZNF675 ACD RAB3D ACP5 GPR55

Set: bone resorption
The process in which specialized cells known as osteoclasts degrade the organic and inorganic portions of bone, and endocytose and transport the degradation products. (Gene Ontology, GO_0045453)
Link: http://amigo.geneontology.org/amigo/term/GO:0045453
